# Chromosome 2

Organism: Arabidopsis thaliana
Source: miEAA, miRBase Chromosomes precursor

microRNAs (55):
ath-MIR156a, ath-MIR156g, ath-MIR156j, ath-MIR159c, ath-MIR160a, ath-MIR164a, ath-MIR166a, ath-MIR172a, ath-MIR1886, ath-MIR319c, ath-MIR390a, ath-MIR393a, ath-MIR396a, ath-MIR398a, ath-MIR399d, ath-MIR399e, ath-MIR399f, ath-MIR403, ath-MIR405a, ath-MIR407, ath-MIR408, ath-MIR416, ath-MIR417, ath-MIR5012, ath-MIR5013,
ath-MIR5016, ath-MIR5019, ath-MIR5020c, ath-MIR5021, ath-MIR5595a, ath-MIR5632, ath-MIR5637, ath-MIR5639, ath-MIR5642b, ath-MIR5646, ath-MIR5650, ath-MIR5655, ath-MIR5662, ath-MIR5995b, ath-MIR778, ath-MIR779, ath-MIR8121, ath-MIR8167a, ath-MIR8168, ath-MIR8170, ath-MIR8171, ath-MIR8175, ath-MIR8180, ath-MIR825, ath-MIR831,
ath-MIR836, ath-MIR840, ath-MIR844, ath-MIR855, ath-MIR862
